microRNA set: AC139712.2
Species: Homo sapiens
Database: miEAA, NPInter mature

microRNAs (1):
- hsa-miR-127-5p
